Organism: Caenorhabditis elegans
Source: WormEnrichr library GO Biological Process 2018
Set type: genes annotated to a Gene Ontology biological process

Genes (14):
aph-1, arf-1, atx-2, copb-2, copz-1, elpc-1, elpc-3, kgb-1, lip-1, mek-1, mep-1, rme-2, tra-2, tut-1

Gene set: oocyte development (GO:0048599)
